Gene set: synaptic vesicle recycling (GO:0036465)
Species: Caenorhabditis elegans
Database: WormEnrichr library GO Biological Process AutoRIF Predicted zscore
Set type: genes predicted for the term from their co-expression with genes already linked to it

Genes (200):
aat-5, abts-3, aex-3, aexr-3, amt-3, arcp-1, atln-2, avr-14, bug-1, C03H5.6, C26D10.6, cab-1, cah-6, cal-4, camt-1, ccb-1, cdka-1, cest-19, cfi-1, cha-1, ckr-2, clh-2, clip-1, cpna-5, cpx-2,
daf-37, daf-5, dgk-1, dgk-3, dgk-5, DH11.5, dkf-2, dlk-1, dmsr-1, dmsr-8, dop-1, dop-2, dop-5, drn-1, dyn-1, eat-4, egl-10, egl-19, egl-2, egl-21, egl-36, egl-8, F10E7.9, F19C6.3, F20D6.8,
F21D12.3, F28E10.1, F32B5.7, F54C9.7, F54G2.1, flp-1, fmil-1, frm-3, frm-8, gar-1, gar-2, gbb-1, gbb-2, gcy-28, glb-25, glc-3, glr-5, glt-4, gnrr-4, gpa-7, gpcp-1, grk-2, H10E21.5, hda-4, hif-1,
ida-1, ilcr-1, inx-1, jip-1, jnk-1, jph-1, K05F1.6, K09E9.4, kcc-2, kcnl-1, kin-1, kin-2, klp-4, kvs-3, lec-3, lev-10, lfi-1, lgc-39, lgc-46, lgc-50, lgc-56, lim-9, lin-14, madd-4, marc-5,
mca-3, mec-1, mfsd-6, mgl-2, mgl-3, mig-39, mpz-1, nanp-1, nca-2, ncs-2, ncx-4, nep-11, nep-21, nep-26, nfki-1, nhr-1, nhr-6, nlp-13, nlp-14, nlp-8, npr-10, npr-2, npr-3, nrsn-1, nrx-1,
nssp-70, olrn-1, pde-1, pde-3, pde-4, pdfr-1, pghm-1, pitp-1, pkc-1, plc-1, pll-1, prhg-1, ptl-1, qui-1, rab-3, rbf-1, rgs-6, rhgf-1, rimb-1, rpy-1, sad-1, saeg-1, sbt-1, seb-3, shl-1,
sipa-1, slo-1, slo-2, snt-4, srsy-2, sul-2, syd-1, T12A7.2, T28D6.5, tag-180, tax-6, tba-5, tbc-16, tbc-8, tom-1, tpa-1, trk-1, trp-2, twk-2, twk-7, tyra-3, ubc-17, unc-1, unc-10, unc-103,
unc-104, unc-13, unc-14, unc-16, unc-17, unc-18, unc-2, unc-31, unc-36, unc-41, unc-43, unc-58, unc-64, unc-7, unc-73, unc-77, unc-79, unc-80, unc-9, VM106R.1, W05H12.1, xbx-5, Y54G2A.26, ZC581.9, ZK265.7
